Organism: Saccharomyces cerevisiae S288C
Source: Gene Ontology annotations
Aspect: biological process
Further genes annotated only to more specific terms: 5425
Evidence codes: ND no data

Genes annotated directly: involved in, ND (1645):
YBL065W, YAR060C, YHL042W, YBL108W, YPL135C-A, YDR269C, YGL235W, YLR334C, YIR017W-A, PAU7, YCR022C, YLR412C-A, YLR169W, YJR023C, MRX16, YEL077C, YGL140C, YDR455C, YMR122C, YPR136C, LPX2, YBR206W, YNR068C, YDL152W, YLR154W-B,
HEH2, YEL053W-A, CRP1, YNL234W, YOL038C-A, YOL164W-A, YHL006W-A, YGR114C, MGP12, YDR248C, YGL081W, YGL199C, MAN2, FMP16, YGR296C-A, YJL135W, YCL068C, VID27, YGR139W, YMR141C, API2, ECL1, EAT1, YPR077C, YNL140C,
YBR221W-A, YGR219W, YOL106W, PXP1, YLR416C, YJL215C, CPP1, YPL261C, YER121W, YDR510C-A, PAL2, YGR146C-A, YBR126W-B, YBL111C, YGR022C, YBR277C, YHL015W-A, YCL001W-A, YBR012C, YER046W-A, YMR187C, YGR035C, YDR133C, YDL114W-A, YBR219C,
YEL074W, YOR309C, YLR280C, YNL337W, YMR193C-A, YMR321C, CPP2, YBL071C, YMR084W, YMR013C-A, YER134C, YJL152W, YLR236C, YOR314W-A, YOR169C, YHR131W-A, YNL170W, SGM1, OPI9, YHL026C, YGL118C, YJL136W-A, YOR029W, YGR242W, YDR203W,
YDR222W, MLO50, YOR343C, YBL062W, YLR157W-D, ALT2, YLR031W, YJL225C, RUF5-2, YJL020W-A, YJL022W, YKL091C, YLR255C, YDL012C, YPL278C, YEL030C-A, YNL266W, CIS1, YPL025C, CMC4, YPR074W-A, YNL046W, YPR063C, YJR038C, YFR006W,
YHR063W-A, YOL050C, AIM46, YDR149C, YFR012W-A, AI3, YMR158W-B, OPI7, YMR046W-A, YEL045C, YMR272W-A, YLR154W-A, MBB1, YML009C-A, GTT3, YHR056W-A, YKL177W, YLL067W-A, YCR006C, YJL197C-A, YHR210C, YPL257W, YFL051C, YDR537C, YPR014C,
YGR067C, YLR279W, FYV1, SVS1, YDR183C-A, YLR154C-H, YDR524W-C, YGR011W, YOR314W, YJL206C, NIT1, YCL042W, YEL068C, YIL028W, MLO1, YGL132W, YLR361C-A, YCL001W-B, YMR196W, YDL129W, YDL007C-A, YPL108W, MIN7, MTC4, YLL053C,
YGR079W, YER152W-A, YHR022C-A, YDR061W, YTP1, YMR206W, Q0142, YDL022C-A, YIP5, YKL036C, YAL067W-A, YFL063W, TOS7, PSP1, YLR217W, YNL208W, YLR123C, YKL123W, YOR082C, YGR210C, YCL012C, YLF2, YBR103C-A, YBL073W, YLR156C-A,
YMR316C-A, RUF23, OCA6, RTK1, YGR237C, ECM30, TIR3, YML116W-A, YML031C-A, GTA1, YGL041C, MHO1, YDR029W, YBR284W, YOL107W, YDL109C, YLR156W, YOR102W, YOL166C, YCR064C, YLL056C, YAL019W-A, CSS2, PAU5, YEL025C,
YJR018W, YPL039W, YLR171W, YKR040C, DSE3, YOR325W, OPI6, YPL250W-A, YLR326W, YFL019C, YOR015W, YLR222C-A, IRC24, YEL075C, YLR184W, YOL160W, YCR045W-A, SCW11, YML009W-B, CVM2, PRM8, MAK32, YJL150W, YER090C-A, YDR094W,
YMR085W, YGR265W, ECM8, YFL013W-A, YNL235C, YER189W, YGR269W, YOR335W-A, YJR157W, YBR089W, YLR402W, AMK1, YLR428C, YLR466C-A, YOR192C-C, YGL217C, OMS1, YDR008C, YOR050C, YPR002C-A, YDR524C-A, YHR213W-B, YDL218W, YNL097W-A, YHR073C-B,
COQ21, WWM1, YLR159C-A, YMR304C-A, YFR010W-A, YGR266W, YOR161W-A, YPL044C, Q0144, YGR293C, RRT6, YBR224W, YAL064W-B, YBL008W-A, YGR161W-C, HHY1, YGL214W, YDL196W, YEL032C-A, YOR108C-A, YLR154W-E, YRF1-8, YIL177C, CUB1, YCR041W,
YGL052W, EMA17, YCR087C-A, YGL204C, PTM1, YHL017W, YFL041W-A, TDA10, YCL046W, YOL079W, FUB1, YML094C-A, YPR071W, YCR090C, YIL012W, YOR008C-A, TFB6, YLR358C, PAU15, YLR140W, YPL077C, YBR072C-A, CPR8, YDR476C, CMS1,
YKL063C, TOS1, YJL027C, YMR086C-A, YNL174W, YCR099C, YLR363W-A, AIM39, YJL043W, YDR154C, YBR131C-A, YMR194C-A, YML057C-A, YMR315W-A, YLR467C-A, ECM13, YHR180W, YIR020W-A, YOR387C, YOL085W-A, YEL076C, DFP2, YGL152C, YBL006W-A, YIL014C-A,
PAU2, YOR331C, YDL011C, YFR056C, YIL086C, YDR431W, YKL165C-A, PAU4, YCL065W, YHR212W-A, YLR108C, YJR151W-A, MMO1, YMR326C, YLR311C, YDR102C, YKL162C, YHR218W-A, YGR153W, YCR101C, YCR013C, AIM41, YBR287W, YDL094C, YFR057W,
YNL205C, YDL026W, YDR521W, YLR111W, YMR317W, MTC7, YDR169C-A, YHR180W-A, YGR270C-A, YAL004W, YBR085C-A, YDR413C, YNR042W, YGL063C-A, LCP5, YGR050C, YFL031C-A, YDL211C, YOR225W, YBR053C, YGR018C, YKL223W, YLR299C-A, YLL059C, YJL067W,
GPM2, YER188C-A, YKR075W-A, BSC1, RUF21, YPR092W, YER078W-A, YOR376W-A, YPR078C, AIM10, ECM12, YHR214C-D, AIM2, YBR144C, YJL193W, PAU13, YOR105W, YOR055W, YJR056C, YHL002C-A, YCR087W, YLL020C, YOR146W, YGL193C, AIM34,
Q0143, YOR034C-A, YGR259C, YHR217C, YJL007C, YJR162C, YGR026W, YGL230C, YPL080C, YCR102W-A, YAR069C, YPR099C, YMR306C-A, NNF2, YLR297W, PAU10, STP3, VPR1, YAR066W, YAL037W, Q0017, YDL034W, PRM5, ANK1, YNL150W,
YGR045C, YIR036W-A, YJR114W, YRO2, YML084W, DSF2, MIT1, YLR163W-A, YPR177C, YOR366W, YDR274C, YPL283W-B, YPR084W, MEO1, MLO127, YDR114C, DFP3, YER034W, DGR2, YOR072W, YML012C-A, IRC13, YGR160W, YOL013W-B, ICY1,
YER152C, YLR444C, YBR200W-A, DFP4, YPR142C, ESL2, YOR376W, YNL089C, YLR434C, JID1, YBR141W-A, YBR134W, YJL118W, TDA6, TDA11, STB4, YOL035C, MRH1, YET2, YLR342W-A, YPR204C-A, YDL242W, YBR225W, YGL177W, VEL1,
KRE28, YLR149C-A, YMR316C-B, PRM4, YKR073C, YBR013C, YCR023C, YEL073C, YJL195C, YHR049C-A, MIY3, YDR042C, AIM20, SSP120, YML054C-A, RTR2, YDR526C, RRT14, IRC22, YOR333C, YGL218W, YDR401W, CIR1, YER165C-A, YEL020C-B,
YPR203W, YIL100C-A, BSC4, YFL021C-A, RRT15, YFR018C, TBS1, PAU20, YMR320W, PAU9, STB6, LEC1, IES2, YHR214W-A, PAU14, YER067C-A, MPF1, YDL240C-A, YLL065W, YHR022C, YGR025W, CTR86, MNC1, YJL086C, YLR463C,
RRT13, YCL021W-A, YDR157W, YLR162W, YGL014C-A, YKR045C, YGL007C-A, YNL319W, YBR220C, RTM1, YML089C, CPR2, YKL156C-A, YGR017W, YJR149W, YGR121W-A, YJL009W, DLT1, YPR170C, CSS1, BDH2, YMR253C, YGL024W, YML083C, KEL3,
MRX11, MOR1, PNS1, YNL043C, YJL052C-A, YBR209W, YBR099C, DUF1, YER023C-A, YOR041C, SPG3, YLR154C-G, ART10, YNR003W-A, YJR140W-A, GAS3, YMR013W-A, YKL070W, YDR340W, YML100W-A, YDR467C, YNL162W-A, YGR035W-A, YNR061C, YCR047W-A,
LFT1, RNA170, GEP7, YPL247C, YEL009C-A, YKL145W-A, YIL177W-A, ERR1, YHR073W-A, YMR158C-A, YNR025C, YCL076W, YER187W, YDR355C, YNR075C-A, NEL1, TDA4, YAL059C-A, YCR049C, YEL076C-A, YLR252W, YMR265C, SDD4, YIL142C-A, UIP3,
YJR079W, YDL172C, GPM3, YER039C-A, YNL143C, YML003W, YPS5, ARI1, TMA16, TMA10, RMD8, PRM7, YLR012C, YDL062W, YNL019C, YDR354C-A, YEL023C, URN1, YJR142W, STB2, GAG1, FMP49, YBL109W, YLR030W, YPR089W,
YJL077W-B, YIL068W-A, YAL064W, MIN6, SPR2, YMR119W-A, YER084W, YKL083W, NGL1, MOH1, YER066C-A, YHR219W, YCL007C, YER006C-A, YKL115C, YPR016W-A, YEL034C-A, RRT5, ERR3, YBR190W, YFL015W-A, YER147C-A, LCL1, YLL066C, YBL081W,
YPL197C, YER148W-A, YPL264C, YBL044W, HUA1, YEL075W-A, ACF4, YGL034C, YGL069C, CMR3, YLR230W, YKL183C-A, YIL102C, MRX3, YOR381W-A, MTC3, YHL037C, YHR214W, RRT16, YHR145C, YHR071C-A, FMP52, YJL202C, YER188W, YHR219C-A,
YPR012W, YBR174C, YPR039W, YLR154W-F, SNA2, YLR400W, HOB2, YBL096C, YOR389W, YJR015W, YCL023C, YDL057W, YMR031W-A, YLR076C, YPL142C, YER088C-A, YPR170W-A, YBR178W, RCI37, YOR186W, OCA4, AIM4, YLR374C, YBR109W-A, YJL015C,
YGR273C, YLR264C-A, RMA1, YKL118W, TMH18, DAS2, NIF3, RMD6, YCR038W-A, SMX2, CCW22, KHR1, YJL127W-A, SPG4, YCR050C, YAL016C-A, YIR030W-A, EFM6, YKR047W, YOR032W-A, TTI1, YMR173W-A, SND1, YBR113W, YGL188C,
TDA8, YJL047C-A, YPL102C, YGR126W, YNL198C, YOR203W, YJR128W, YER087C-A, YJL077W-A, YBR051W, YNR014W, RDT1, YAR019W-A, YLR152C, YDL159C-B, VLD1, FMP41, YIL089W, YCR043C, YEL077W-A, CPR4, PAU23, YLR278C, YAR053W, YER097W,
YIL171W-A, LIH1, YOL019W-A, YBR096W, YOR161W-B, MTC1, PMT7, YLR317W, YPL136W, MPM1, YPL068C, YHR028W-A, YMR230W-A, YPL251W, YLL066W-A, FSH3, YHL030W-A, RTA1, CWC27, YML018C, YDR220C, YJR087W, YPR145C-A, YAL016C-B, YBL100C,
YIL055C, YLR287C, ECM15, YER053C-A, YAL031W-A, ADG3, YMR135W-A, YHL050C, YMR262W, YLR285C-A, YNR065C, YOR011W-A, YNL013C, SKG3, YBR076C-A, YSC83, PHO12, YPR160W-A, YLR456W, YJR115W, YER158W-A, YHR054W-A, OPI11, YPL222C-A, DSF1,
COX26, YPL283W-A, YHR033W, STP4, YIL020C-A, YGR296C-B, DPC25, YDL050C, YLR112W, YAL042C-A, YKL147C, YIL030W-A, YLR225C, YDR415C, YLR124W, YNL120C, YHR182C-A, YNR005C, FRE5, YDR182W-A, YCL048W-A, AIM33, SAP1, YNL011C, YBR196C-B,
YGR117C, PAU18, CMI8, YBL112C, YLL066W-B, YOL118C, PIN2, YDR290W, YLR159W, YKL053W, YHR180C-B, YDR230W, BOP2, YGR127W, YIL021C-A, YOR385W, YDR010C, PAU11, YDL159W-A, YKL097C, YPR197C, MRX7, YMR105W-A, YPL182C, YGR107W,
MCH2, YKL111C, PBI1, YLR302C, FMP42, YJL120W, HTC1, YMR181C, YHR095W, YOR396C-A, YFL065C, YOR199W, YDR545C-A, PXP2, YPR059C, EMC10, YFR035C, YPL114W, YOR008W-B, YOL037C, YMR075C-A, YJL220W, CSI2, RUF5-1, SCM4,
YAL047W-A, YLR462W, YHR165W-A, YHR070C-A, YDR250C, YMR254C, YLL032C, YNL195C, YKL102C, YHR130C, YJL222W-B, YOR329W-A, YLL047W, YAL068W-A, YOR342C, YLR460C, YIL059C, NKP1, YMR057C, YBL113W-A, YJL070C, BSC6, YNL144W-A, PMU1, PAL1,
YDL163W, YFR054C, YCR024C-B, YOL075C, YIL060W, YEL010W, YPR159C-A, YBR232C, YLR419W, DGR1, YGR068W-A, PSY1, YOR318C, PER33, YIL092W, MRX9, YDL186W, YLR036C, YER172C-A, YBL094C, YBR121C-A, YMR114C, YOR345C, YGR122C-A, YDR544C,
UGX2, YLL054C, DCV1, DPI35, YDR327W, YKR070W, YHR125W, YOR248W, YAL045C, YDL247W-A, YPL277C, YMR272W-B, YER068C-A, YHL041W, YOR200W, YER076W-A, ZPS1, YJL132W, YGL165C, YBR197C, YGL041C-B, HMRA2, YGR174W-A, CUE4, YLR286W-A,
YMR247W-A, YGR201C, YPR170W-B, HVG1, YEL050W-A, CMI7, YDR262W, GID11, YDL118W, EMA35, YML119W, FYV8, YNL028W, YMR294W-A, YDR095C, YIL156W-A, YIL047C-A, LUG1, YOR238W, YER107W-A, KKQ8, YBL029C-A, YDR464C-A, YOR072W-A, HMF1,
YLR232W, YFL064C, YML122C, YDR491C, LCL3, YDR053W, YOR296W, YJL213W, UTR5, YJR020W, MCH1, MRP8, YDR118W-A, YIR043C, MIN10, YIL115W-A, YDR344C, YDR509W, TIR4, YNR021W, YLR161W, YLR366W, YBR064W, YKL031W, YLR120W-A,
YMR155W, YKL202W, DFP1, YHR173C, YER119C-A, KTA1, OTU2, REE1, YNR066C, VBA4, YRB30, YNL277W-A, YOR292C, YNL324W, PXP3, FMP23, YIL067C, YER079W, TRI1, YGL138C, YLR101C, YJL026C-A, YDR371C-A, YKL162C-A, YMR242W-A,
Q0010, YNL203C, RUF22, YMR082C, RRT7, YDR444W, YBR032W, MRX18, YBR116C, YIL001W, YAR035C-A, YOL046C, ECM34, YPL216W, PUL4, YPR108W-A, YPR195C, YDR445C, SNA4, YPR146C, YLR198C, YKL068W-A, YET1, YDL086C-A, AIM45,
RBH1, MFG1, YLR466C-B, YFL068W, YDL162C, Q0297, YDL187C, YLR415C, YJL064W, YNL184C, YFS1, YJL119C, YIR018C-A, YOL166W-A, YKL222C, YBL107W-A, YJR098C, YPL035C, YLR177W, YGR290W, YNL058C, YLL019W-A, ESBP6, YER076C, YBR138C,
YMR030W-A, YBL113C, EGO4, DPC7, YFR036W-A, YNL338W, YHR052W-A, ERR2, CIR2, YDR249C, YER190C-B, PAU24, YHR007C-A, YPR130C, YNL320W, YBR182C-A, YOR053W, YJL028W, YOR073W-A, YMR172C-A, YGR137W, YJL182C, YFL067W, YKR041W, YAL063C-A,
YCR001W, MCH4, GFD2, YJR124C, YCR085W, YJR071W, MCO14, YLR157W-E, SMT1, YJL169W, YMR290W-A, YAL066W, RSN1, YIM2, YKL066W, YMR141W-A, YBR056C-B, PAU6, YGR051C, YJL156W-A, YGR016W, YER135C, YKL100W-A, YOR161C-C, YIL025C,
YAR064W, YBL070C, YOR131C, YBR071W, YHR069C-A, AVT2, YPL229W, YLR458W, YIR021W-A, YLR437C-A, IRC23, YGL109W, YBR298C-A, YPL185W, YOL131W, AI5_BETA, YBL100W-C, YBL012C, YGR190C, YPR126C, YCL041C, YEL028W, PBY1, YMR001C-A, YOL013W-A,
AIM19, NRP1, YLR379W, UIP5, CMG1, YGL149W, RMD1, UBP11, YLL044W, YDL032W, YIL032C, FUN19, YOR218C, YNL067W-B, ECM18, YPL245W, YOL024W, YLR282C, DPI8, YBR184W, YKL225W, YPR064W, YDR124W, YMR103C, YIL100W,
SDD3, YHR078W, YER190C-A, YHR032C-A, YGL088W, YJL222W-A, YLR464W, OPI8, YIL071W-A, PAU16, Q0032, YGR039W, YBR090C, HBN1, YER084W-A, THI74, YNL095C, TMS1, YER091C-A, YJL211C, YGL194C-A, YGL182C, YOL036W, YDR239C, MIN3,
YNL303W, YPL119C-A, YML034C-A, GRX8, YBR027C, PAR32, YDR048C, YFR052C-A, YML099W-A, YGL188C-A, PBP4, TOS8, LEE1, YHL046W-A, YOR316C-A, YJL218W, YDL185C-A, YBR226C, YDR320W-B, YIR023C-A, YNL115C, YGL159W, YKL169C, MRX10, YAL065C,
YFL032W, YNL103W-A, YGL074C, YAL056C-A, YMR175W-A, YLR046C, YCL022C, MIN4, YBR191W-A, YGL176C, BRP1, YOL155W-A, YIL163C, YLR001C, YDL241W, YOR231C-A, YDR246W-A, YEL008C-A, YAL034C-B, YGL108C, YLR202C, YHR213W, PFF1, YLR041W, MRX12,
YPT35, RTS2, Q0182, JJJ2, YBL053W, CAF120, YNL179C, YOR097C, YER133W-A, YPL038W-A, MRX1, PIR5, SEG2, YER079C-A, YOR121C, YOL150C, YAR047C, YAL069W, YDR524C-B, PAU19, YPR053C, YHR140W, MIX23, YKL153W, SDD1,
YOR282W, YGL123C-A, YMR307C-A, YPL073C, ILM1, YDR278C, AIM36, YGR151C, YBL028C, YHL048C-A, YGL258W-A, YAL037C-B, YNL033W, MCY1, YOR379C, YLR365W, PAU1, YHR032W-A, YIR016W, ECM3, YER088W-B, TDA7, YNL067W-A, TOH1, YDL068W,
YDR193W, YNL171C, YLR257W, YNL114C, YKL030W, YOR024W, YHR214C-E, IMD1, JIP3, YJL032W, YDR543C, YIL066W-A, YPL152W-A, YDR015C, ILT1, YLR406C-A, YDR209C, YGL260W, YKR005C, YFL012W-A, NRE1, YDR514C, RCF3, YIL058W, YAR070C,
JIP4, YDL041W, SET6, YDL071C, YDL228C, CAL4, YHL005C, YOR170W, MIN9, YNL109W, TOS6, RCI50, YER138W-A, YKL033W-A, YGR115C, YKR012C, CPP3, YPR076W, YPR150W, YDR396W, YOL153C, YDR199W, YLL006W-A, RNQ1, YNL193W,
YPR027C, PAU17, DOS2, YJR146W, YKL131W, YIL029W-A, YLR347W-A, YKR015C, YPR123C, YLL037W, YCR097W-A, PRM9, YOR012W, YPL071C, YDR406W-A, OM45, YDR417C, YBR259W, SCY1, YNL228W, YNL285W, YNR071C, YPR127W, YPR204W, TMH11,
YHR213W-A, YJR037W, FPR2, YDR215C, YPR172W, YMR245W, YAR068W, YER158C, YAL037C-A, YHR193C-A, YMR153C-A, YNL017C, YER145C-A, PAU21, CTL1, IRC2, Q0092, YHR139C-A, YHR137C-A, YBL039C-A, YIR020C-B, INA1, YHR131C, PSP2, YEL014C,
YDR426C, SHH3, YFL015C, YJR154W, YML108W, YEL018C-A, YEL067C, YIL108W, YGR291C, YDL144C, ANS1, YJL225W-A, YML053C, YDR535C, YDR442W, YKL136W, YLR339C, YML101C-A, HUA2, RTC4, YML133W-B, YCR095W-A, YER175W-A, YOR268C, YOR263C,
SPG1, YOL014W, YMR090W, YOL099C, YNR001W-A, AIM11, YDL016C, YGR073C, YKR032W, YNL339W-B, YHL049C, YDR187C, YHR175W-A, LIN1, BSC3, YLR296W, PRM10, YDL025W-A, YHR086W-A, YGL072C, YIR042C, YGR228W, YBR223W-A, TPH3, AIM6,
YER137W-A, YPL238C, YBL071C-B, YOR277C, IRC10, YDL177C, YGR176W, ANR2, APQ13, YIL046W-A, YGR164W, NOP13, YIR040C, YIR020C, YHR212C, YJL175W, YBR196C-A, YPR003C, YDR194W-A, YKL106C-A, YPL162C, KDX1, RRT1, YPR050C, DPA10,
DAN4, YHL019W-A, AIM18, VRL1, FYV12, GRE1, YBL068W-A, CSS3, PRP6, YBR300C, YOR111W, YNL057W, ARO5, YDR271C, YCL002C, YGR226C, YCR081C-A, YDL023C, YLR179C, YER181C, YBL029W, YFR009W-A, MTC2, YER137C, YML090W,
JLP2, YNL276C, YOR062C, YLR157C-C, RRG7, YNR077C, YGL262W, YGL239C, YMR052C-A, YML133W-A, YGR204C-A, YFL066C, YIL134C-A, YPR148C, YJL163C, YML133C, YMR324C, YIL141W, YAL026C-A, YGR182C, IAI11, RCN2, YCR018C-A, YDR034C-A, SFT2,
YOR139C, YER186C, ESL1, YOL083C-A, YET3, YDL158C, YOR293C-A, YOR392W, YOR186C-A, PUL3, Q0255, OCA2, YOR364W, YLR399W-A, YOL134C, YLR349W, YLL067C, YKR033C, YDL114W, CTM1, YBR124W, YCR108C, YJL107C, YLR364C-A, YBR292C,
MPA43, YNL146W, YIL054W, YGL102C, YHL034W-A, YHR050W-A, AIM9, YFR034W-A, YOR289W, YEL008W, YOL159C-A, SMD2, YOR072W-B, YMR027W, YLR146W-A, YML047W-A, DPC13, YOL029C, AHT1, YKL096C-B, YAR030C, YDL086W, YBL083C, YGR069W, NCW1,
YNL165W, YDL009C, YMR007W, PAU3, YPR169W-A, YCR025C, YNL042W-B, YPR202W, YHR054C, YOL085C, YGL042C, YNL339W-A, YPL113C, PAU22, YFL012W, YGR240C-A, YMR209C, FSH2, PAU12, MCO32, AMD2, YLR122C, YKR018C, EDS1, YOR394C-A,
YML131W, ICS2, YIP4, DDE1, FMP33, YKR075C, YNL092W, YDR003W-A, YPR160C-A, YHR218W, CPR5, YML096W, YGL006W-A, YGL185C, YBL077W, YOL097W-A, YDL221W, YAR075W, YIL105W-A, YHL050W-A

GO term: biological_process
A biological process is the execution of a genetically-encoded biological module or program. It consists of all the steps required to achieve the specific biological objective of the module. A biological process is accomplished by a particular set of molecular functions carried out by specific gene products (or macromolecular complexes), often in a highly regulated manner and in a particular temporal sequence.
Identifier: GO:0008150
Synonyms: biological process; physiological process
Child terms with annotated genes: cellular process (5425); reproductive process (447); developmental process (191); growth (109); homeostatic process (307); biological process involved in interspecies interaction between organisms (2); rhythmic process (1); response to stimulus (1307); localization (1554); biological process involved in intraspecies interaction between organisms (14); biological regulation (1955); detoxification (58)
